# 3,5-dinitrocatechol

Organism: Homo sapiens
Source: DSigDB
Evidence: PubChem bioassay activity

Targets (13):
- GLS (glutaminase): Potency 12.5893 uM
- PLA2G7 (phospholipase A2 group VII)
- GSTO1 (glutathione S-transferase omega 1)
- PRMT1 (protein arginine methyltransferase 1)
- DRD1 (dopamine receptor D1)
- MRGPRX1 (MAS related GPR family member X1)
- POLK (DNA polymerase kappa): Potency 3.1623 uM; Potency 15.8489 uM
- PAFAH2 (platelet activating factor acetylhydrolase 2)
- DAGLB (diacylglycerol lipase beta)
- ARSA (arylsulfatase A): Potency 19.0115 uM
- GFER (growth factor, augmenter of liver regeneration)
- CYP2C9 (cytochrome P450 family 2 subfamily C member 9): Potency 0.7943 uM; Potency 10.0 uM
- EHMT2 (euchromatic histone lysine methyltransferase 2): Potency 7.9433 uM
